# small GTPase binding

Organism: Saccharomyces cerevisiae S288C
Source: Gene Ontology annotations
Aspect: molecular function
Evidence codes: IBA biological aspect of ancestor; IDA direct assay; IEA electronic annotation; IMP mutant phenotype; IPI physical interaction; ISS sequence or structural similarity

Binding to a small monomeric GTPase.

Genes annotated directly (27):
- MOG1 (Ran GTPase-binding protein MOG1): enables, IDA (has input GSP1) PMID:11509570; IDA (has input GSP1) PMID:9860978; IBA
- YRB1 (Ran GTPase-binding protein YRB1): enables, IDA PMID:7836422
- YIP5 (Yip5p): enables, IPI with YPT1 (has input YPT1) PMID:11943201; IEA
- YIP4 (Yip4p): enables, IPI with YPT1 (has input YPT1) PMID:11943201
- MRS6 (GTPase-activating protein MRS6): enables, IMP PMID:12972569
- GIC2 (Gic2p): enables, IPI with CDC42 (has input CDC42) PMID:9367979; IPI with CDC42 (has input CDC42) PMID:9367980
- SGM1 (Sgm1p): enables, IPI with YPT6 PMID:15128430
- BET4 (Rab geranylgeranyltransferase BET4): enables, ISS
- BPH1 (Bph1p): enables, IDA (part of endocytosis; occurs in late endosome) PMID:35343566
- RNA1 (GTPase-activating protein RNA1): enables, IDA (has input GSP1) PMID:9305944; IBA
- SEC3 (GTP-Rho binding exocyst subunit SEC3): enables, IDA PMID:11283608; IPI with CDC42 (has input CDC42) PMID:11595741
- BET2 (Rab geranylgeranyltransferase BET2): enables, ISS
- VAM6 (Vam6p): enables, IPI with YPT7 (has input YPT7) PMID:11062257; IPI with YPT7 (has input YPT7) PMID:18809726; IPI with YPT7 (has input YPT7) PMID:20604902; IPI with YPT7 (has input YPT7) PMID:21325627; 1 more
- GIC1 (Gic1p): enables, IPI with CDC42 (has input CDC42) PMID:9367979; IPI with CDC42 (has input CDC42) PMID:9367980
- SEC15 (Rab GTPase-binding exocyst subunit SEC15): enables, IDA PMID:10022848
- EXO70 (GTP-Rho binding exocyst subunit EXO70): enables, IPI with RHO3 (has input RHO3) PMID:10207081; IPI with RHO4 (has input RHO4) PMID:10207081; IDA PMID:10588647; IPI with RHO3 (has input RHO3) PMID:19955214; 2 more
- VPS41 (Vps41p): enables, IPI with YPT7 (has input YPT7) PMID:18809726; IPI with YPT7 (has input YPT7) PMID:20604902; IPI with YPT7 (has input YPT7) PMID:21325627
- AMN1 (Amn1p): enables, IPI with TEM1 (has input TEM1) PMID:12628189
- STE4 (G protein subunit beta): enables, IMP (has input RHO1) PMID:12660244; IPI with RHO1 (has input RHO1) PMID:12660244
- AFI1 (Afi1p): enables, IDA (has input ARF3) PMID:18397879
- SRO7 (Rab GTPase-binding protein SRO7): enables, IDA PMID:16390997
- NUP2 (nucleoporin NUP2): enables, IPI with GSP1 (has input GSP1) PMID:7638224
- CHS5 (Chs5p): enables, IPI with ARF1 (has input ARF1) PMID:16498409
- BCH1 (exomer complex subunit): enables, IPI with ARF1 (has input ARF1) PMID:16498409
- MYO2 (myosin 2): enables, IPI with YPT11 (part of mitochondrion inheritance; part of intracellular distribution of mitochondria) PMID:12391144
- NTF2 (Ran GTPase-binding protein NTF2): enables, IDA PMID:10889207; IEA
- LOS1 (Ran GTPase-binding protein LOS1): enables, IDA PMID:9774653; IEA

Genes annotated directly: enables, IEA (11):
- KAP95 (karyopherin beta)
- BNR1 (formin BNR1)
- KAP123 (karyopherin KAP123)
- NMD5 (Nmd5p)
- BNI1 (formin BNI1)
- MTR10 (mRNA transport regulator MTR10)
- CSE1 (importin-alpha export receptor)
- SXM1 (Sxm1p)
- CRM1 (exportin CRM1)
- KAP114 (karyopherin KAP114)
- KAP120 (karyopherin KAP120)

Genes annotated directly: enables, IBA (6):
DCK1, LAS17, MUK1, RUD3, VPS3, VPS9

Identifier: GO:0031267
Parent terms: is a GTPase binding
